Organism: Homo sapiens
Source: miEAA, GO Annotations indirect mature

microRNAs (968):
hsa-miR-548x-3p, hsa-miR-583, hsa-miR-371b-5p, hsa-miR-6827-5p, hsa-miR-3681-5p, hsa-miR-6791-3p, hsa-miR-4781-5p, hsa-miR-6833-5p, hsa-miR-6752-5p, hsa-miR-5008-5p, hsa-miR-548u, hsa-miR-374b-3p, hsa-miR-4720-5p, hsa-miR-4768-5p, hsa-miR-133a-5p, hsa-miR-548aj-5p, hsa-miR-8062, hsa-miR-3133, hsa-miR-6724-5p, hsa-miR-4804-3p, hsa-miR-32-5p, hsa-miR-29a-3p, hsa-miR-103a-3p, hsa-miR-23c, hsa-miR-3065-5p,
hsa-miR-3119, hsa-miR-3661, hsa-miR-519d-3p, hsa-miR-6880-5p, hsa-miR-543, hsa-miR-199b-3p, hsa-miR-3922-3p, hsa-miR-409-3p, hsa-miR-552-5p, hsa-miR-96-3p, hsa-miR-6744-5p, hsa-miR-93-3p, hsa-miR-17-3p, hsa-miR-6884-5p, hsa-miR-4695-5p, hsa-miR-515-5p, hsa-miR-4483, hsa-miR-367-3p, hsa-miR-6817-3p, hsa-miR-6789-5p, hsa-miR-548f-5p, hsa-miR-1343-3p, hsa-miR-6077, hsa-miR-4735-3p, hsa-miR-211-3p,
hsa-miR-6826-3p, hsa-miR-6736-3p, hsa-miR-4308, hsa-miR-5590-3p, hsa-miR-181d-5p, hsa-miR-6504-3p, hsa-miR-5196-5p, hsa-miR-1913, hsa-miR-197-3p, hsa-miR-24-3p, hsa-miR-6788-5p, hsa-miR-5572, hsa-miR-6513-5p, hsa-miR-623, hsa-miR-4758-3p, hsa-miR-136-5p, hsa-miR-574-3p, hsa-miR-655-3p, hsa-miR-4252, hsa-miR-1279, hsa-miR-548d-5p, hsa-miR-329-3p, hsa-miR-656-5p, hsa-miR-302b-5p, hsa-miR-8072,
hsa-miR-26a-5p, hsa-miR-16-5p, hsa-miR-4645-5p, hsa-miR-6885-5p, hsa-miR-1538, hsa-miR-539-5p, hsa-miR-631, hsa-miR-504-5p, hsa-miR-6825-5p, hsa-miR-3926, hsa-miR-485-3p, hsa-miR-7158-3p, hsa-miR-31-5p, hsa-miR-9-5p, hsa-miR-200b-3p, hsa-miR-1226-3p, hsa-miR-5692b, hsa-miR-4704-3p, hsa-miR-6878-3p, hsa-miR-4701-5p, hsa-miR-130b-5p, hsa-miR-203a-3p, hsa-miR-539-3p, hsa-miR-670-3p, hsa-miR-374a-3p,
hsa-miR-6756-5p, hsa-miR-6509-3p, hsa-miR-1324, hsa-miR-3919, hsa-miR-6852-5p, hsa-miR-216a-3p, hsa-miR-548ar-5p, hsa-miR-376c-5p, hsa-miR-548bb-3p, hsa-miR-128-3p, hsa-miR-5700, hsa-miR-20a-5p, hsa-miR-4478, hsa-miR-107, hsa-miR-4644, hsa-miR-6832-3p, hsa-miR-6840-3p, hsa-miR-4284, hsa-miR-665, hsa-miR-548ay-5p, hsa-miR-493-5p, hsa-miR-520c-3p, hsa-miR-7114-3p, hsa-miR-20a-3p, hsa-miR-3185,
hsa-miR-6743-5p, hsa-miR-1262, hsa-miR-378a-5p, hsa-miR-7111-5p, hsa-miR-199b-5p, hsa-miR-4763-3p, hsa-miR-939-5p, hsa-miR-1255b-5p, hsa-miR-34b-5p, hsa-miR-588, hsa-miR-29c-3p, hsa-miR-193b-3p, hsa-miR-122-5p, hsa-miR-6805-3p, hsa-miR-4517, hsa-miR-8087, hsa-miR-1234-3p, hsa-miR-4802-5p, hsa-miR-4520-5p, hsa-miR-6780a-3p, hsa-miR-302d-3p, hsa-miR-5196-3p, hsa-miR-508-5p, hsa-miR-1304-3p, hsa-miR-4292,
hsa-miR-652-5p, hsa-miR-101-3p, hsa-miR-548l, hsa-miR-4665-5p, hsa-miR-126-3p, hsa-miR-3150a-3p, hsa-miR-30e-3p, hsa-let-7a-3p, hsa-miR-873-5p, hsa-miR-484, hsa-miR-6515-3p, hsa-miR-377-5p, hsa-miR-4279, hsa-miR-6829-3p, hsa-miR-30a-5p, hsa-miR-23b-3p, hsa-miR-372-3p, hsa-miR-1298-5p, hsa-miR-3167, hsa-miR-3622a-3p, hsa-miR-4799-5p, hsa-miR-33b-5p, hsa-miR-373-5p, hsa-miR-7854-3p, hsa-miR-656-3p,
hsa-miR-1277-5p, hsa-miR-6795-5p, hsa-miR-15a-3p, hsa-miR-1206, hsa-miR-5582-5p, hsa-miR-526b-3p, hsa-miR-7161-5p, hsa-miR-4477b, hsa-miR-8055, hsa-miR-425-5p, hsa-miR-3675-3p, hsa-miR-342-3p, hsa-miR-30c-2-3p, hsa-miR-1468-3p, hsa-miR-1827, hsa-miR-3189-3p, hsa-miR-920, hsa-miR-18b-5p, hsa-miR-4736, hsa-miR-4433a-3p, hsa-miR-1304-5p, hsa-miR-6801-5p, hsa-miR-6754-5p, hsa-miR-1252-5p, hsa-miR-7150,
hsa-miR-377-3p, hsa-miR-6726-5p, hsa-miR-3943, hsa-miR-4443, hsa-miR-6783-3p, hsa-miR-6858-3p, hsa-miR-548i, hsa-miR-363-5p, hsa-miR-658, hsa-miR-6515-5p, hsa-miR-202-3p, hsa-miR-6755-5p, hsa-miR-7977, hsa-miR-4302, hsa-miR-3665, hsa-miR-218-5p, hsa-miR-506-5p, hsa-miR-33a-5p, hsa-miR-199a-5p, hsa-miR-940, hsa-miR-136-3p, hsa-miR-6776-5p, hsa-miR-548z, hsa-miR-6516-5p, hsa-miR-7109-5p,
hsa-miR-4524b-3p, hsa-miR-450a-1-3p, hsa-miR-501-3p, hsa-miR-2115-3p, hsa-miR-6759-3p, hsa-miR-514b-5p, hsa-miR-3165, hsa-miR-5571-5p, hsa-miR-222-5p, hsa-miR-185-5p, hsa-miR-182-5p, hsa-miR-4694-5p, hsa-miR-1207-5p, hsa-miR-4500, hsa-miR-574-5p, hsa-miR-1236-3p, hsa-miR-302e, hsa-miR-6765-5p, hsa-miR-106a-5p, hsa-miR-6842-5p, hsa-miR-4423-3p, hsa-miR-661, hsa-miR-211-5p, hsa-miR-4505, hsa-miR-548o-5p,
hsa-miR-6794-3p, hsa-miR-221-5p, hsa-miR-520a-3p, hsa-miR-148a-3p, hsa-miR-3960, hsa-miR-4793-3p, hsa-miR-542-3p, hsa-miR-340-5p, hsa-miR-4529-5p, hsa-miR-8073, hsa-miR-6821-3p, hsa-miR-143-3p, hsa-miR-3190-5p, hsa-miR-6499-3p, hsa-miR-8053, hsa-miR-381-3p, hsa-miR-3161, hsa-miR-4667-3p, hsa-miR-1267, hsa-miR-885-5p, hsa-miR-3913-5p, hsa-miR-140-5p, hsa-miR-4482-5p, hsa-miR-3646, hsa-miR-145-3p,
hsa-miR-4780, hsa-miR-498-5p, hsa-miR-4709-3p, hsa-miR-6864-3p, hsa-miR-4764-3p, hsa-miR-4690-3p, hsa-miR-1307-3p, hsa-miR-3149, hsa-miR-362-3p, hsa-miR-511-3p, hsa-miR-3145-5p, hsa-miR-548ab, hsa-miR-7110-5p, hsa-miR-6131, hsa-miR-4731-5p, hsa-miR-7-5p, hsa-miR-3672, hsa-miR-4465, hsa-miR-6717-5p, hsa-miR-363-3p, hsa-miR-5696, hsa-miR-510-3p, hsa-miR-19b-3p, hsa-miR-27a-3p, hsa-miR-4720-3p,
hsa-miR-3681-3p, hsa-miR-3189-5p, hsa-miR-640, hsa-miR-559, hsa-miR-2467-3p, hsa-miR-5010-5p, hsa-let-7c-5p, hsa-miR-7111-3p, hsa-miR-548aq-5p, hsa-miR-1909-3p, hsa-miR-548h-3p, hsa-miR-615-3p, hsa-miR-6760-5p, hsa-miR-6861-5p, hsa-miR-1321, hsa-miR-6867-5p, hsa-miR-324-5p, hsa-miR-1910-5p, hsa-miR-625-5p, hsa-miR-548bb-5p, hsa-miR-127-5p, hsa-miR-6086, hsa-miR-21-3p, hsa-miR-214-3p, hsa-miR-664b-3p,
hsa-miR-6721-5p, hsa-miR-6790-3p, hsa-miR-3622b-3p, hsa-miR-3622b-5p, hsa-miR-23a-3p, hsa-miR-6511a-3p, hsa-miR-6810-5p, hsa-miR-6805-5p, hsa-miR-30a-3p, hsa-miR-4725-3p, hsa-miR-6780b-5p, hsa-miR-4722-5p, hsa-miR-548d-3p, hsa-miR-6514-3p, hsa-miR-7156-3p, hsa-miR-497-5p, hsa-miR-4746-3p, hsa-miR-3613-3p, hsa-miR-6769b-3p, hsa-miR-449c-5p, hsa-miR-548ae-3p, hsa-miR-4723-3p, hsa-miR-4728-5p, hsa-miR-6893-5p, hsa-miR-1275,
hsa-miR-548b-5p, hsa-miR-4457, hsa-miR-1323, hsa-miR-212-5p, hsa-miR-4536-5p, hsa-miR-889-3p, hsa-miR-548as-5p, hsa-miR-19b-1-5p, hsa-miR-376b-3p, hsa-miR-18a-5p, hsa-miR-1180-5p, hsa-miR-4787-5p, hsa-miR-520b-3p, hsa-miR-4684-5p, hsa-miR-548ak, hsa-miR-4257, hsa-miR-152-3p, hsa-miR-4779, hsa-miR-5011-5p, hsa-miR-3944-5p, hsa-miR-125a-5p, hsa-miR-3686, hsa-miR-204-5p, hsa-miR-6833-3p, hsa-miR-744-5p,
hsa-miR-4728-3p, hsa-miR-769-3p, hsa-miR-4423-5p, hsa-miR-624-3p, hsa-miR-6132, hsa-miR-1290, hsa-miR-6866-3p, hsa-miR-3609, hsa-miR-197-5p, hsa-miR-335-5p, hsa-miR-764, hsa-miR-3192-3p, hsa-miR-3122, hsa-miR-6894-3p, hsa-miR-7845-5p, hsa-miR-636, hsa-miR-186-5p, hsa-miR-449b-5p, hsa-miR-183-5p, hsa-miR-4649-3p, hsa-miR-6742-3p, hsa-miR-190a-3p, hsa-miR-4278, hsa-miR-302b-3p, hsa-miR-5583-3p,
hsa-miR-6843-3p, hsa-miR-300, hsa-miR-4799-3p, hsa-miR-711, hsa-miR-4786-5p, hsa-miR-519d-5p, hsa-miR-3929, hsa-miR-590-5p, hsa-miR-6790-5p, hsa-miR-6757-5p, hsa-miR-7856-5p, hsa-miR-8070, hsa-miR-6807-5p, hsa-miR-10a-5p, hsa-miR-4270, hsa-miR-575, hsa-miR-365a-3p, hsa-miR-4539, hsa-miR-3689a-3p, hsa-miR-1261, hsa-miR-4686, hsa-miR-6811-3p, hsa-miR-548s, hsa-miR-3175, hsa-miR-4329,
hsa-miR-4701-3p, hsa-miR-4493, hsa-miR-5698, hsa-miR-150-5p, hsa-miR-4706, hsa-miR-4683, hsa-miR-6890-5p, hsa-miR-30d-5p, hsa-miR-6838-5p, hsa-miR-7153-3p, hsa-miR-7162-3p, hsa-miR-4729, hsa-miR-5191, hsa-miR-4789-3p, hsa-miR-6857-5p, hsa-miR-4485-5p, hsa-let-7i-5p, hsa-miR-6512-3p, hsa-miR-1273h-3p, hsa-miR-1182, hsa-miR-891a-3p, hsa-miR-30b-3p, hsa-miR-660-3p, hsa-miR-6888-5p, hsa-miR-18a-3p,
hsa-miR-330-5p, hsa-miR-375-3p, hsa-miR-5004-3p, hsa-miR-365b-3p, hsa-miR-6728-3p, hsa-miR-6722-3p, hsa-miR-3663-5p, hsa-miR-579-3p, hsa-miR-5695, hsa-miR-587, hsa-miR-4661-3p, hsa-miR-3155a, hsa-miR-1229-3p, hsa-miR-6085, hsa-miR-7-1-3p, hsa-miR-608, hsa-miR-122-3p, hsa-miR-6770-3p, hsa-let-7f-1-3p, hsa-miR-6847-5p, hsa-miR-146a-5p, hsa-miR-4506, hsa-miR-5689, hsa-miR-5685, hsa-miR-3135b,
hsa-miR-205-5p, hsa-miR-5001-3p, hsa-miR-567, hsa-miR-3529-3p, hsa-miR-888-3p, hsa-miR-6873-5p, hsa-miR-4300, hsa-miR-3120-3p, hsa-miR-4796-3p, hsa-miR-4723-5p, hsa-miR-570-3p, hsa-miR-325, hsa-miR-34a-3p, hsa-miR-513c-5p, hsa-miR-1178-5p, hsa-miR-6849-3p, hsa-miR-144-3p, hsa-miR-6799-5p, hsa-miR-4325, hsa-miR-548w, hsa-miR-520f-3p, hsa-miR-548aj-3p, hsa-miR-6770-5p, hsa-miR-142-5p, hsa-miR-129-5p,
hsa-miR-6766-5p, hsa-miR-3157-5p, hsa-miR-21-5p, hsa-miR-25-3p, hsa-miR-1233-3p, hsa-miR-6780b-3p, hsa-miR-548ah-3p, hsa-miR-1252-3p, hsa-miR-2114-5p, hsa-miR-6510-5p, hsa-miR-4530, hsa-miR-649, hsa-miR-222-3p, hsa-miR-580-3p, hsa-miR-215-5p, hsa-miR-6747-3p, hsa-miR-320b, hsa-miR-1976, hsa-miR-106a-3p, hsa-miR-708-5p, hsa-miR-3659, hsa-miR-98-3p, hsa-miR-1912-3p, hsa-miR-6791-5p, hsa-miR-328-3p,
hsa-miR-634, hsa-miR-6847-3p, hsa-miR-4697-3p, hsa-miR-942-3p, hsa-miR-6511b-3p, hsa-miR-5589-3p, hsa-miR-6845-3p, hsa-miR-154-3p, hsa-miR-140-3p, hsa-miR-330-3p, hsa-miR-5010-3p, hsa-miR-3190-3p, hsa-miR-429, hsa-miR-302c-3p, hsa-miR-4433b-3p, hsa-miR-4740-3p, hsa-miR-367-5p, hsa-miR-143-5p, hsa-miR-4263, hsa-miR-6891-5p, hsa-miR-138-5p, hsa-miR-3127-5p, hsa-miR-141-3p, hsa-miR-1273h-5p, hsa-miR-374a-5p,
hsa-miR-4789-5p, hsa-miR-5002-5p, hsa-miR-196a-3p, hsa-miR-371a-5p, hsa-miR-4324, hsa-miR-376a-5p, hsa-miR-548c-5p, hsa-miR-6820-5p, hsa-miR-4762-3p, hsa-miR-6842-3p, hsa-miR-502-3p, hsa-miR-5591-5p, hsa-miR-372-5p, hsa-miR-373-3p, hsa-miR-3934-5p, hsa-miR-383-3p, hsa-miR-759, hsa-miR-4435, hsa-miR-3155b, hsa-miR-93-5p, hsa-miR-4525, hsa-miR-6856-3p, hsa-miR-4262, hsa-miR-4430, hsa-miR-487a-3p,
hsa-miR-4755-3p, hsa-miR-766-3p, hsa-miR-7107-5p, hsa-miR-6741-3p, hsa-miR-23b-5p, hsa-miR-3910, hsa-miR-650, hsa-miR-297, hsa-miR-2682-5p, hsa-miR-6873-3p, hsa-miR-6885-3p, hsa-miR-8054, hsa-miR-548j-5p, hsa-miR-4666a-5p, hsa-miR-6883-5p, hsa-miR-3179, hsa-miR-4468, hsa-miR-219b-3p, hsa-miR-2277-3p, hsa-miR-6779-5p, hsa-miR-5192, hsa-miR-6808-5p, hsa-miR-452-5p, hsa-miR-432-3p, hsa-miR-5691,
hsa-miR-3140-3p, hsa-miR-320a-3p, hsa-miR-586, hsa-miR-5699-5p, hsa-miR-3924, hsa-miR-520d-5p, hsa-miR-22-5p, hsa-miR-34a-5p, hsa-miR-6780a-5p, hsa-miR-6855-5p, hsa-miR-126-5p, hsa-miR-4749-5p, hsa-miR-5703, hsa-miR-20b-5p, hsa-miR-2110, hsa-miR-3664-5p, hsa-miR-10b-5p, hsa-miR-196a-5p, hsa-miR-4452, hsa-miR-125b-5p, hsa-miR-6778-3p, hsa-miR-7110-3p, hsa-miR-4521, hsa-miR-214-5p, hsa-miR-6868-3p,
hsa-miR-3194-5p, hsa-miR-8085, hsa-miR-6865-3p, hsa-miR-4271, hsa-miR-2116-5p, hsa-miR-4680-5p, hsa-miR-3667-3p, hsa-miR-3941, hsa-miR-4462, hsa-miR-451a, hsa-miR-548aw, hsa-miR-548ah-5p, hsa-miR-4266, hsa-miR-7703, hsa-miR-30b-5p, hsa-miR-6848-3p, hsa-miR-6074, hsa-miR-5000-5p, hsa-miR-4495, hsa-miR-192-3p, hsa-miR-296-5p, hsa-miR-5587-5p, hsa-miR-200a-3p, hsa-miR-7159-5p, hsa-miR-369-3p,
hsa-miR-548am-3p, hsa-miR-1281, hsa-miR-8084, hsa-miR-4772-3p, hsa-miR-15b-5p, hsa-miR-4639-3p, hsa-miR-92b-3p, hsa-miR-6501-5p, hsa-miR-548at-5p, hsa-miR-6511a-5p, hsa-miR-548c-3p, hsa-miR-6507-5p, hsa-miR-4802-3p, hsa-miR-5580-3p, hsa-miR-6836-5p, hsa-miR-6887-3p, hsa-miR-767-5p, hsa-miR-3121-5p, hsa-miR-4306, hsa-miR-3132, hsa-miR-34c-5p, hsa-miR-2278, hsa-miR-558, hsa-miR-6732-5p, hsa-miR-876-5p,
hsa-miR-3130-5p, hsa-miR-3529-5p, hsa-miR-1258, hsa-miR-125b-1-3p, hsa-miR-450a-2-3p, hsa-miR-4716-3p, hsa-miR-148b-3p, hsa-miR-5787, hsa-miR-98-5p, hsa-miR-3620-3p, hsa-miR-939-3p, hsa-miR-3689c, hsa-miR-4673, hsa-miR-378a-3p, hsa-miR-5697, hsa-miR-6832-5p, hsa-miR-3145-3p, hsa-miR-4652-3p, hsa-miR-216a-5p, hsa-miR-6849-5p, hsa-miR-891b, hsa-miR-6501-3p, hsa-miR-130b-3p, hsa-miR-374c-5p, hsa-miR-3682-3p,
hsa-miR-524-5p, hsa-miR-374b-5p, hsa-miR-4677-5p, hsa-miR-423-5p, hsa-miR-223-3p, hsa-miR-3678-3p, hsa-miR-3612, hsa-miR-4700-3p, hsa-miR-153-5p, hsa-miR-1276, hsa-miR-5694, hsa-miR-376a-3p, hsa-miR-1293, hsa-miR-30e-5p, hsa-miR-603, hsa-miR-548au-3p, hsa-miR-3192-5p, hsa-miR-3126-3p, hsa-miR-30c-5p, hsa-miR-3127-3p, hsa-miR-4691-3p, hsa-miR-6511b-5p, hsa-let-7f-5p, hsa-miR-4299, hsa-miR-192-5p,
hsa-miR-4745-3p, hsa-miR-328-5p, hsa-miR-7151-3p, hsa-miR-3183, hsa-miR-449a, hsa-miR-195-5p, hsa-miR-887-5p, hsa-miR-761, hsa-miR-4501, hsa-miR-188-5p, hsa-miR-1250-3p, hsa-miR-7160-5p, hsa-miR-5588-5p, hsa-miR-138-2-3p, hsa-miR-3674, hsa-miR-3652, hsa-miR-1225-3p, hsa-miR-3619-5p, hsa-miR-6771-3p, hsa-miR-302d-5p, hsa-miR-5585-5p, hsa-miR-424-5p, hsa-miR-1224-3p, hsa-let-7g-5p, hsa-miR-106b-5p,
hsa-miR-6797-5p, hsa-miR-5092, hsa-miR-92a-3p, hsa-miR-135b-3p, hsa-miR-4776-3p, hsa-miR-30c-1-3p, hsa-miR-6734-3p, hsa-miR-145-5p, hsa-miR-1343-5p, hsa-miR-548y, hsa-miR-503-3p, hsa-miR-4753-3p, hsa-miR-520e-3p, hsa-miR-6763-5p, hsa-miR-4752, hsa-miR-485-5p, hsa-miR-3162-5p, hsa-miR-194-5p, hsa-miR-548j-3p, hsa-miR-3923, hsa-miR-548az-5p, hsa-miR-5693, hsa-miR-452-3p, hsa-miR-6727-3p, hsa-miR-4688,
hsa-miR-4733-3p, hsa-miR-513a-5p, hsa-miR-6887-5p, hsa-miR-379-5p, hsa-miR-486-3p, hsa-miR-221-3p, hsa-miR-4496, hsa-miR-3176, hsa-miR-4722-3p, hsa-miR-548au-5p, hsa-miR-100-5p, hsa-miR-548aq-3p, hsa-miR-605-3p, hsa-miR-548g-5p, hsa-miR-455-3p, hsa-miR-4642, hsa-miR-124-3p, hsa-miR-3154, hsa-miR-1247-3p, hsa-miR-19a-3p, hsa-miR-6513-3p, hsa-miR-15a-5p, hsa-miR-144-5p, hsa-miR-506-3p, hsa-miR-548am-5p,
hsa-miR-324-3p, hsa-miR-376b-5p, hsa-miR-181b-5p, hsa-miR-181a-2-3p, hsa-miR-4768-3p, hsa-miR-6749-3p, hsa-miR-647, hsa-miR-23a-5p, hsa-miR-25-5p, hsa-let-7a-5p, hsa-miR-4638-5p, hsa-miR-181a-5p, hsa-miR-8485, hsa-miR-576-5p, hsa-miR-6846-3p, hsa-miR-8071, hsa-miR-200c-3p, hsa-miR-382-3p, hsa-miR-6733-3p, hsa-miR-616-5p, hsa-miR-302a-3p, hsa-miR-548n, hsa-miR-1910-3p, hsa-miR-6079, hsa-miR-302f,
hsa-miR-4516, hsa-miR-6777-3p, hsa-miR-1287-5p, hsa-miR-125a-3p, hsa-miR-203b-3p, hsa-miR-633, hsa-miR-6089, hsa-miR-3714, hsa-miR-4267, hsa-miR-3144-5p, hsa-miR-4458, hsa-miR-22-3p, hsa-miR-6773-5p, hsa-miR-6894-5p, hsa-miR-6844, hsa-miR-9-3p, hsa-miR-494-3p, hsa-miR-6756-3p, hsa-miR-1297, hsa-miR-30d-3p, hsa-let-7b-3p, hsa-miR-4635, hsa-miR-4658, hsa-miR-4676-5p, hsa-miR-5692c,
hsa-miR-6731-5p, hsa-miR-183-3p, hsa-miR-4668-5p, hsa-miR-3194-3p, hsa-miR-548t-5p, hsa-miR-6804-3p, hsa-miR-5003-3p, hsa-miR-29a-5p, hsa-miR-3202, hsa-miR-338-3p, hsa-let-7b-5p, hsa-miR-4533, hsa-miR-483-3p, hsa-miR-16-1-3p, hsa-miR-3914, hsa-miR-4434, hsa-miR-149-3p, hsa-miR-548ad-5p, hsa-miR-548ap-5p, hsa-miR-548x-5p, hsa-miR-4763-5p, hsa-miR-6126, hsa-miR-520d-3p, hsa-miR-4793-5p, hsa-miR-29b-3p,
hsa-miR-3166, hsa-miR-451b, hsa-miR-142-3p, hsa-miR-3689b-3p, hsa-let-7d-5p, hsa-miR-504-3p, hsa-miR-412-3p, hsa-miR-644a, hsa-miR-3173-3p, hsa-miR-5680, hsa-miR-6736-5p, hsa-miR-1295b-5p, hsa-miR-548a-5p, hsa-miR-361-5p, hsa-miR-4790-3p, hsa-miR-1-3p, hsa-miR-6787-3p, hsa-miR-4289, hsa-miR-6720-5p, hsa-miR-582-5p, hsa-miR-26b-5p, hsa-miR-548av-5p, hsa-miR-651-3p, hsa-miR-101-5p, hsa-miR-223-5p,
hsa-miR-6824-5p, hsa-miR-4691-5p, hsa-miR-3065-3p, hsa-miR-6716-5p, hsa-miR-6792-3p, hsa-miR-4666a-3p, hsa-miR-4537, hsa-miR-181c-5p, hsa-miR-1249-5p, hsa-miR-765, hsa-miR-6870-5p, hsa-miR-877-3p, hsa-miR-6785-5p, hsa-miR-7850-5p, hsa-miR-7106-5p, hsa-miR-4311, hsa-miR-548ac, hsa-miR-193b-5p, hsa-miR-224-5p, hsa-miR-551b-5p, hsa-miR-6794-5p, hsa-miR-6745, hsa-miR-6811-5p, hsa-let-7e-5p, hsa-miR-4467,
hsa-miR-6730-3p, hsa-miR-199a-3p, hsa-miR-6090, hsa-miR-4739, hsa-miR-4441, hsa-miR-6890-3p, hsa-miR-5094, hsa-miR-4756-5p, hsa-miR-769-5p, hsa-miR-4747-5p, hsa-miR-6836-3p, hsa-miR-4260, hsa-miR-8064, hsa-miR-519e-5p, hsa-miR-1228-3p, hsa-miR-8065, hsa-miR-1255a, hsa-miR-744-3p, hsa-miR-3170, hsa-miR-548o-3p, hsa-miR-3187-3p, hsa-miR-96-5p, hsa-miR-29b-1-5p, hsa-miR-548k, hsa-miR-186-3p,
hsa-miR-6516-3p, hsa-miR-6124, hsa-miR-3691-3p, hsa-miR-548h-5p, hsa-miR-4695-3p, hsa-miR-134-5p, hsa-miR-652-3p, hsa-miR-155-5p, hsa-miR-7-2-3p, hsa-miR-548ae-5p, hsa-miR-6881-3p, hsa-miR-4531, hsa-miR-889-5p, hsa-miR-17-5p, hsa-miR-425-3p, hsa-miR-130a-5p, hsa-miR-6813-5p, hsa-miR-181c-3p

microRNA set: cell-matrix adhesion (GO:0007160)
